# ZNF233 (zinc finger protein 233)

Organism: Homo sapiens
Source: ChEA3 tissue library, ovary
Content: genes co-expressed with the factor in samples of this tissue

Co-expressed genes (300):
AC064850.4, PRSS42P, MKRN9P, CCDC102B, RP11-182N22.7, RPL7L1P11, RBBP8P1, RP11-362F19.2, AICDA, INSL6, LINC02898, AC003045.1, VDAC1P8, OLA1P2, ETFBKMT, OR52A1, RPS3AP14, RP11-701P16.3, RP11-379B18.1, IGHVII-53-1, LLPAC-136A2.1, RP11-22C8.1, RP11-443I9.1, MTND4P21, MYF5,
RPL7L1P12, AC024082.3, GHC-1077H7.2, RBM22P7, MTATP6P17, RP11-266I3.8, RP1-131F15.2, FUT1, RPL19P1, SULT1C5P, PLA2G12AP2, RP11-521C20.1, SLC2A7, ELOCP3, RP11-747H12.3, ATP5MGP2, MTCYBP24, UBE2V1P9, RP11-97F8.1, MTND1P3, MTND2P5, RBM22P6, RPL34P27, OSBPL9P4, DRAXINP1,
CRYBA4, OR2AG2, RP11-1100L3.4, ADH7, CTD-2501B8.5, RPL7P25, CTC-458A3.1, SRSF10P1, PSG10P, GAD1, RP1-315G1.1, RP11-115P21.1, RP11-478C6.1, OR2S2, CCT7P1, SLN, OR8B9P, RP11-819M15.1, RBMS2P1, RP11-388G3.1, USP12PY, CADM1, IL27, AF186192.5, DMRTC1,
RP11-159H20.3, CTD-2290C23.1, RP11-1021N1.1, CCR6, RP11-768G7.1, AC006987.6, TRIM73, C20orf173, RP11-632K21.3, ABHD18, RP11-567M21.3, SLC7A15P, RPS7P11, KRT18P27, SMARCE1P3, RP11-164H5.1, SPMIP5, STARD8, TRPV6, IP6K2, MRPL53P1, RP11-14I17.1, FKBP4P6, APOBEC3G, PSMD10P2,
GCNT4, CIR1P1, AC007279.2, MPHOSPH9, TYR, DRC11, TBC1D28, CTD-3092A11.3, ABCC13, RASGRP3, OSTCP2, CDH10, HSP90AB2P, ATCAY, SULT1E1, AGGF1P8, OR1J2, PQBP1, PJVK, DMRTC1B, HMGB1P8, CEP126, ZC3H12B, FAM181B, NT5DC4,
RP11-449L13.2, NF1P4, RPL12P15, UBE2F-SCLY, STOML1, OR2B6, USP17L7, SPACA7, RP11-471G13.5, MTND5P1, PNLIP, RPSAP33, RHOXF2, SEL1L2, SIRAL2, RP1-309K20.6, AC006026.1, ARL11, CLEC1A, CCNHP1, STK31, NPHS1, RPL21P135, AKAP4, MYO3B,
DDX6P2, OR2G3, RP11-403D15.1, C12orf42, CCDC17, ZNF536, NME7, SMAD1, RP11-820K3.3, MYL7, SERPINA2, DMP1, RP11-472B18.1, CYP17A1, TMC2, TEKT3, TMEM163, KLLN, BTN2A3P, LDHAL6CP, ZCWPW2, CHST8, MAGEB18, ZNF20, RP1-40G4P.1,
ZNF781, CROCCP3, CEBPZOS, FOXP2, TRGC2, RP4-801G22.3, DIRAS2, EIF3EP2, RPL7AP60, GPM6A, SLC32A1, AC091493.1, AC002310.17, AURKC, YBX1P1, CAMKV, DPY19L2P4, HTN3, GML, SEPTIN10P1, HAUS6P1, CTC-559E9.6, SIX2, LSG1, NLRP2B,
RP11-437B10.1, HSD3BP4, VANGL1, RPLP0P2, RP11-562A8.1, AC156455.2, HVCN1, ORC4, EGF, LGSN, RP11-128A6.3, OPALIN, ZFP37, ENPP7P2, NPFFR1, JADE2, AP002962.1, RPS3AP46, AC066615.1, TUBB8P9, AC008132.13, CYP3A43, CTC-559E9.12, AC016142.1, AC104981.1,
AL133335.1, TRIM22, AC063976.7, KRT8P39, CCNB3, CDK5R2, SHISA9, RP13-75G22.1, PRAMEF34P, EFTUD2, SLC38A6, GNRHR, RADIL, ARIH2P1, SPP2, DYDC1, PRMT8, GMFG, SUDS3P1, RPL34P1, CASP8AP2, SLC4A1, LHX3, AC008810.1, AL135745.1,
RALYL, PRAMEF14, DRC11L, DPY19L2P2, SRSF12, PLK4, NUBPL, RP11-575G13.2, NADK2, FTO, VDAC2P4, RP11-136I13.1, LRRIQ4, GPD2, ZNF416, ZNF432, TBXA2R, ZP4, WDR87, GCM1, EFCAB12, RP11-93M12.1, MBTPS2, ADAM29, RAPGEF6,
GPR4, POPDC2, B3GAT2, ADAMTS16, BARD1, TEX101, KRT8P9, ARRDC5, KCNB1, DIPK2B, WDR7, CTD-2049O17.1, UBE2D1, RP11-9D8.1, SPEF1, AC068135.1, GABPB2, RXRG, USHBP1, ZNF44, GOLGA7B, SMC1B, RP5-928E24.4, GTF2IP7, C1orf226
